SKUT1
Homo sapiens, Harmonizome dataset CCLE Cell Line Gene Mutation Profiles

Set type: cell line
Association: gene-cell line associations by mutation of gene in cell line
Measurement: gene mutation by hybrid capture sequencing

Genes (260):
FOXO4, OBSCN, DST, SORL1, MYLK2, ACACA, RIPK1, SEPTIN6, BCL3, CLTC, CHD8, MSH2, DYRK3, PAX3, RGL3, PTPRC, MAPK3, RAC1, FOXP1, NRK, TRPM7, TRIM37, RIMS2, AXIN2, BRD3,
NCOA3, NFATC1, MAPKAPK3, PREX2, ADAM28, KDM5A, MYLK, NOTCH1, NIN, ARFGEF1, ACVR1B, GPR183, NUMA1, FANCD2, VEGFC, ADGRG4, ATM, SGK3, MAP3K1, TMEM200A, TFR2, ERBB3, ACVR2A, LATS2, KLK7,
PML, TP63, MLLT3, CDK12, GRIA3, SACS, GUCY2C, PTPRU, LRP1, CDX2, TNK2, ADAMTS19, YES1, PICALM, ROCK2, SULF1, MCF2, THRAP3, PDGFRA, BAG6, DYRK4, APC, NLRP3, FN1, AKT2,
MAML3, ITPR2, HRAS, TRPS1, FLNA, PIP5K1A, COQ8A, SCARA5, ATF2, PPM1E, NAV3, RIPK4, ARID1A, PDK4, MYH11, RASA1, PTEN, FLNB, PHF3, HERC2, NOTCH4, NCAM1, STAT1, PAX5, RUNX1T1,
MAPKBP1, RIF1, KSR1, LMTK1, FMO4, RECQL4, CYP24A1, SMAD7, LDLR, PIK3R1, TAOK3, TSC1, CACNB2, UNC79, VPS13B, TNFRSF13B, ILK, MAP2K6, NSD1, RARB, NPAP1, PTK6, DLC1, INSRR, FAAP20,
CDK11A, TGFBR2, XPC, MED13L, GLI2, RNASEL, P2RX7, PDGFRB, PHKG1, BLK, EPHB6, HNF1A, TTN, RPS6KA5, CDC73, EIF4E, NSD2, RHOA, TTBK1, RAD51B, KCNH2, EPHA4, CDK18, PTPRD, PDE4DIP,
SRPK1, MAPK8IP2, GRIN2A, TIE1, CDC42BPG, RPS6KA1, GATA1, TPM3, EWSR1, CSNK1E, NPR1, ZAP70, NCOA1, AKAP12, MAP4K1, EIF3A, EP300, AAK1, ZMYM2, PRKDC, EDN1, NFKB2, PIK3CD, TERT, PIK3CA,
NOTCH2, PCM1, TET1, RABEP1, BICRA, OMD, GLI3, CARD10, CD40, MTOR, ALK, PDPK1, CHD1, TP53, HECW1, TNKS2, AKAP9, HNRNPH1, NFKB1, CDC34, TLR4, SMG1, TMEM123, CCND2, TMPO,
CSNK1G2, WDHD1, SLC60A1, PIK3R4, PDIK1L, MARK1, N4BP2, SNX19, ERN1, PTPRT, SHC1, MMP9, RBL1, AFF3, MAML1, RPL22, NR1H2, COQ8B, ROBO1, TP73, XPO5, MAP3K7, PTGS2, CASP9, NEK3,
PRAG1, ACSL6, PLK2, WNK4, DOCK3, PDCD11, UNC13C, TOP2A, PIK3C2G, EPHB4, RB1, ALPK2, MAPKAPK2, MLLT6, ITGB4, LRP1B, RPS6KA6, HDAC2, RBBP8, ACVRL1, CLTCL1, TPR, NLK, RAPGEF2, AKT1,
KMT2C, BTG1, MSH3, HIF1A, TP53BP1, KMT2A, BMX, EPHA6, HAPLN1, CRTC1
